# Fibroblasts, Gut

Organism: Homo sapiens
Source: singleCellBase
Tissue: Gut

Markers, PMID 32060101 (4):
FAP, DCN, COL4A1, THY1

Markers, PMID 32060101 (6):
- CAV1 (caveolin 1)
- COL14A1 (collagen type XIV alpha 1 chain)
- COL1A1 (collagen type I alpha 1 chain)
- DCN (decorin)
- LUM (lumican)
- THY1 (Thy-1 cell surface antigen)

Markers, PMID 33290721 (1):
XK

Subtypes: FOXL1 fibroblastsfoxl1, bmp3, bmp5, bmp7
Papers: Single-Cell Genomic Characterization Reveals the Cellular Reprogramming of the Gastric Tumor Microenvironment | Single-Cell Sequencing of Developing Human Gut Reveals Transcriptional Links to Childhood Crohn Disease
